# 19654297-SuppTable2

Organism: Homo sapiens
Source: Enrichr library GeneSigDB
Set type: gene signatures transcribed from tables of published papers
Resource: https://pubmed.ncbi.nlm.nih.gov/22110038/

Genes (9):
IGFBP3, GAPDH, FKBP5, FKBP4, ODC1, PPIA, PCNA, PKP1, AR

Study: PMID:19654297
